BIOCARTA_BARRESTIN_PATHWAY
Mus musculus, MSigDB 2026.2.Mm, BioCarta pathways

b-arrestins in GPCR Desensitization. Role of -arrestins in the desensitization, sequestration and intracellular trafficking of GPCRs. Homologous desensitization of GPCRs (1) results from the binding of -arrestins (-arr) to agonist -occupied receptors following phosphorylation of the receptor by GRKs. -arrestin binding sterically precludes coupling between the receptor and heterotrimeric G proteins, leading to termination of signaling by G proteins effectors. Receptor-bound -arrestins also act as adapter proteins, binding to components of the clathrin endocytic machinery including clathrin, 2-adaptin (AP-2). Receptor sequestration (2) reflects the dynamin (Dyn)-dependent endocytosis of GPCRs via clathrin-coated pits. Once internalized, GPCRs exhibit two distinct patterns of -arrestin interaction. `Class A' GPCRs, for example the 2 adrenergic receptor, rapidly dissociate from -arrestin upon internalization. These receptors are trafficked to an acidified endosomal compartment, wherein the ligand is dissociated and the receptor dephosphorylated by a GPCR-specific protein phosphatase PP2A isoform, and are subsequently recycled to the plasma membrane (3). `Class B' receptors, for example the angiotensin II AT1a receptor, form stable receptor--arrestin complexes. These receptors accumulate in endocytic vesicles and are either targeted for degradation or slowly recycled to the membrane via as yet poorly defined routes.

Members (11):
Kcna4 Grk2 Kcna2 Plcb1 Adcy1 Arrb1 Dnm1 Kcna3 Ap2a1 Ppara Gnas
